collagen type XII trimer
Rattus norvegicus, Gene Ontology annotations

A collagen homotrimer of alpha1(XII) chains; type XII collagen triple helices may link sheet-forming or fibrillar collagens to other structures.

Identifier: GO:0005595
Parent terms: is a FACIT collagen trimer
Aspect: cellular component
Evidence codes: IDA direct assay

Genes annotated directly (1):
- Col12a1 (collagen type XII alpha 1 chain): part of, IDA PMID:10419532
